Set: WT1 mouse
Species: Mus musculus
Database: Enrichr library TRRUST Transcription Factors 2019
Set type: curated targets of a transcription factor
Resource: https://www.grnpedia.org/trrust/

Genes (17):
- Epo (erythropoietin)
- Vegfa (vascular endothelial growth factor A)
- Csf1 (colony stimulating factor 1 (macrophage))
- Inha (inhibin alpha)
- Stim1 (stromal interaction molecule 1)
- Pax2 (paired box 2)
- Snai2 (snail family zinc finger 2)
- Nphs1 (nephrosis 1, nephrin)
- Nr5a1 (nuclear receptor subfamily 5, group A, member 1)
- Coro1b (coronin, actin binding protein 1B)
- Wnt4 (WNT family member 4)
- Igf2 (insulin-like growth factor 2)
- Pou4f2 (POU domain, class 4, transcription factor 2)
- Amh (anti-Mullerian hormone)
- Il10 (interleukin 10)
- Adamts16 (ADAM metallopeptidase with thrombospondin type 1 motif 16)
- Amhr2 (anti-Mullerian hormone type 2 receptor)
